Disease: primary hypomagnesemia
Species: Xenopus tropicalis
Database: Alliance of Genome Resources disease annotations
Description: A metal metabolism disorder characterized by very low serum magnesium levels often with secondary hypocalcemia with onset typically in the first months of life.
Identifier: DOID:0060879
Synonyms: familial hypomagnesemia with hypercalciuria and nephrocalcinosis; HOMG; magnesium deficiencies; magnesium deficiency; primary familial hypomagnesemia
Parent terms: is a nutritional deficiency disease; is a metal metabolism disorder
Child terms with annotated genes: renal hypomagnesemia 3 (1); renal hypomagnesemia 5 with ocular involvement (1); renal hypomagnesemia 4 (1); intestinal hypomagnesemia 1 (1); renal hypomagnesemia 6 (1); renal hypomagnesemia 2 (1); renal hypomagnesemia 7, with or without dilated cardiomyopathy (1)
Evidence codes: IEA electronic annotation

Associated genes (2):
- egf (epidermal growth factor): implicated via orthology, IEA based on EGF (Hsa)
- osgep (O-sialoglycoprotein endopeptidase): implicated via orthology, IEA based on KAE1 (Sce)

Further genes annotated to more specific terms (6):
cnnm2, cldn16, trpm6, rragd, fxyd2, cldn19
